Gene list: TG(18:3(6Z,9Z,12Z)/18:3(6Z,9Z,12Z)/22:6(4Z,7Z,10Z,13Z,16Z,19Z))
Species: Homo sapiens
Database: Harmonizome dataset HMDB Metabolites of Enzymes
Link: http://www.hmdb.ca/metabolites/HMDB53081
Set type: metabolite
Association: protein-metabolite associations by manual literature curation
Measurement: association by literature curation

Genes (34):
PNLIP, CD36, LIPF, CPT1B, LIPG, APOB, LIPA, MTTP, LIPE, DGAT2, APOA4, CES1, DGAT1, LIPC, PNPLA3, MOGAT1, LPL, MOGAT2, MOGAT3, P4HB, APOE, MGLL, CETP, CPT1A, PLB1,
PNLIPRP1, PNLIPRP2, SLC27A1, CPT2, PNPLA4, APOC3, APOA5, CEL, APOA1
